Organism: Homo sapiens
Source: miEAA, NPInter precursor

microRNAs (2):
- hsa-mir-98
- hsa-mir-196a-2

microRNA set: RNASEH2B
